GO term: molecular condensate scaffold activity
Species: Xenopus laevis
Database: Gene Ontology annotations
Description: Binding and bringing together two or more macromolecules in contact, permitting those molecules to organize as a molecular condensate.
Identifier: GO:0140693
Synonyms: phase separation nucleation activity; phase separation nucleator activity
Parent terms: is a protein-macromolecule adaptor activity
Aspect: molecular function
Evidence codes: ISS sequence or structural similarity

Genes annotated directly: enables, ISS (6):
alkbh5.L, fmr1.L, fmr1.S, fxr1.L, fxr1.S, tp53.L
